Organism: Arabidopsis thaliana
Source: miEAA, miRBase Seed family mature

microRNAs (1):
ath-miR8183

microRNA set: UUAGUUG
